chromatin silencing by small RNA (GO:0031048)
Caenorhabditis elegans, WormEnrichr library GO Biological Process GeneRIF Predicted zscore

Set type: genes predicted for the term from their co-expression with genes already linked to it

Genes (200):
mel-28, sas-1, smgl-2, F26G1.1, rcor-1, nefr-1, T16G12.6, ythc-2, bath-14, mtr-4, him-1, mip-2, rgr-1, smc-3, hrde-4, toe-1, sinh-1, hrpk-2, teg-4, pgap-1, fbxa-198, trr-1, aap-1, vps-18, pole-1,
T24B8.7, Y37H2A.18, srgp-1, par-4, C16A11.4, smg-3, mus-101, Y35H6.3, tpp-2, spt-5, atm-1, tbcd-1, eri-1, heri-1, glh-3, mes-4, lin-49, rmh-1, Y53F4B.9, mes-3, R119.1, npp-15, cua-1, npp-14, wee-1.3,
T26A5.2, spd-5, drh-3, herd-1, gro-1, nop-1, prg-1, ctf-18, msh-5, ints-7, D2005.4, npp-6, isw-1, lrg-1, dcr-1, M116.5, imb-2, ints-2, lem-3, sep-1, apc-17, vps-8, let-363, hira-1, msh-6,
ulp-1, F56D2.2, cec-6, lin-5, F25G6.9, nfi-1, bltp-2, C18H2.2, gcn-2, cid-1, rga-3, dog-1, npp-3, snpc-4, coh-3, smc-4, scc-3, hcp-1, npp-21, lex-1, btf-1, D1044.6, atl-1, coh-4, gsox-1,
F55A11.4, hcp-2, C28A5.2, ego-1, smc-6, msh-2, sumv-1, C32D5.10, C30G12.6, ddx-19, scc-1, fbxa-197, F57C9.4, emb-5, K06B9.4, hsr-9, rad-50, spr-5, hcf-1, K12D12.5, crml-1, C16A11.3, set-5, parg-1, ints-1,
ztf-20, fcd-2, zim-3, F52C6.3, K05C4.4, R11D1.1, hcp-4, dna-2, ddb-1, htp-3, rtel-1, smc-5, klp-18, apc-1, rpc-1, him-17, duo-3, drp-1, npp-10, bmk-1, mut-7, citk-2, bath-12, duo-1, klp-19,
aspm-1, icp-1, Y110A7A.9, tra-2, F54B3.1, bath-7, tbck-1, K11H3.4, pid-5, bath-11, tim-1, apr-1, C28A5.1, Y53C10A.1, glp-1, cep-1, npp-12, pold-1, rod-1, C27F2.7, polq-1, rrf-3, mre-11, cku-70, zyg-9,
Y119C1A.1, C50F2.2, sin-3, let-99, wrn-1, sftb-1, B0511.12, ubr-5, catp-8, prp-8, bath-34, ani-1, gon-4, F01G4.4, C16C8.21, C09D4.4, top-2, Y57A10A.4, athp-2, nmy-2, dgk-4, rcq-5, met-2, rpb-2, Y57A10A.7
